GO term: positive regulation of long-term synaptic depression
Species: Gallus gallus
Database: Gene Ontology annotations
Description: Any process that activates or increases the frequency, rate or extent of long term synaptic depression.
Identifier: GO:1900454
Synonyms: positive regulation of long term synaptic depression; up regulation of long term synaptic depression; up-regulation of long term synaptic depression; upregulation of long term synaptic depression
Parent terms: is a positive regulation of biological process; is a regulation of long-term synaptic depression
Regulates: positively regulates long-term synaptic depression
Aspect: biological process
Evidence codes: IEA electronic annotation

Genes annotated directly (2):
- CBLN1 (cerebellin 1 precursor): involved in, IEA
- GRID2 (glutamate ionotropic receptor delta type subunit 2): involved in, IEA
